Gene list: KCNG4
Species: Homo sapiens
Database: Harmonizome dataset Pathway Commons Protein-Protein Interactions
Description: potassium channel, voltage gated modifier subfamily G, member 4. Voltage-gated potassium (Kv) channels represent the most complex class of voltage-gated ion channels from both functional and structural standpoints. Their diverse functions include regulating neurotransmitter release, heart rate, insulin secretion, neuronal excitability, epithelial electrolyte transport, smooth muscle contraction, and cell volume. This gene encodes a member of the potassium channel, voltage-gated, subfamily G. This member functions as a modulatory subunit. The gene has strong expression in brain. Multiple alternatively spliced variants have been found in normal and cancerous tissues. [provided by RefSeq, Jul 2008] (NCBI Entrez Gene Database, 93107)
Link: http://www.ncbi.nlm.nih.gov/gene/93107
Set type: interacting protein
Association: protein-protein associations from low-throughput or high-throughput protein-protein interaction data
Measurement: association by data aggregation

Genes (3):
- KCNF1 (potassium voltage-gated channel modifier subfamily F member 1)
- KCNB1 (potassium voltage-gated channel subfamily B member 1)
- KCNB2 (potassium voltage-gated channel subfamily B member 2)
